Transcription factor: GATA4 (GATA binding protein 4) (part 6 of 6)
Species: Homo sapiens
Database: UniBind robust binding sites
Method: ChIP-seq peaks with a well-placed motif match, within 1000 bases of a transcription start site; from most of the collection's experiments

Genes with a site, most supported first, continued:
SNHG8, SNORA24, PRSS12, ENSG00000230671, ENSG00000291201, SEC24D, ENSG00000249002, LINC02502, ENSG00000251609, ENSG00000223006, IL21-AS1, FGF2, NUDT6, RPL21P50, TUBAP10, ENSG00000289869, ENSG00000248491, INTU, HSPA4L, AC093591.2, PGRMC2, AC078850.2, LINC02466, LINC02465, PGBD4P4,
AC108052.1, AC096763.1, PABPC4L, LOC105377438, EEF1A1P35, AC073429.1, ENSG00000279749, LINC02511, LINC02172, ENSG00000280352, SLC7A11-AS1, LINC00616, SLC7A11, AC093903.1, LINC00499, RNU6-531P, ENSG00000288785, RAB33B, RAB33B-AS1, ENSG00000286320, RN7SKP253, TBC1D9, ENSG00000273472, NOAZFP, IL15,
INPP4B, ENSG00000249806, AC097658.2, ENSG00000248924, AC106871.1, HHIP-AS1, HSPD1P5, RN7SKP235, ANAPC10, ABCE1, ENSG00000285713, ENSG00000278943, SMAD1, LSM6, AC097450.1, LINC02507, RFPL4AP4, SNORD73A, PRSS48, FHIP1A, GATB, AC107074.1, ENSG00000251249, RNA5SP169, ENSG00000287642,
ENSG00000288637, RNU6-1196P, ENSG00000250398, MTND4P8, ENSG00000249127, MTCO1P9, AC096736.1, ENSG00000280284, GLRB, ENSG00000249627, ENSG00000279703, PPID, FNIP2, ENSG00000289999, ENSG00000250997, MIR4454, NPY5R, SMIM31, LOC100420385, TLL1, RNA5SP171, SPOCK3, RN7SL776P, RPL9P16, AC080188.1,
CBR4, ENSG00000251445, RPL6P12, CLCN3, AC079768.2, LINC02275, AADAT, MIR6082, GALNTL6, SAP30-DT, RPL5P11, LINC02268, CEP44, ASB5, ENSG00000289520, RN7SKP136, AC104803.1, AC079226.2, CLDN22, ING2-DT, RNU6-479P, AC099343.4, ENSG00000254233, CENPU, MIR3945HG,
TRPC6P7, MIR4455, SNX25, CFAP97, LRP2BP, ANKRD37, CCDC110, ENSG00000249679, ENSG00000249539, ENSG00000250971, ENSG00000250658, LINC02492, LOC105377603, TRIML1, SDHA, CCDC127, ENSG00000260774, ENSG00000286001, SLC6A19, NDUFS6, MRPL36, AC025773.1, ICE1, ICE1-DT, MIR4278,
AC091965.4, LINC02226, MIR4458HG, AC091965.1, LOC100419318, ENSG00000279264, ENSG00000250619, ENSG00000279698, SEMA5A-AS1, AC027335.1, AC091838.1, LINC02221, LINC02112, DNAH5, ENSG00000286970, MIR4637, ENSG00000250247, LOC124900197, RNA5SP178, RETREG1, RNA5SP179, MYO10, BASP1, BASP1-AS1, LOC124900199,
CDH18, TRPC6P9, ENSG00000248156, ENSG00000245662, AC109472.1, ENSG00000250984, AC022447.7, RPL9P17, RPL5P14, GOLPH3, RNU6-1079P, AC034223.2, LINC02160, RNU6-923P, SLC45A2, ENSG00000250767, LOC124900957, ENSG00000290548, AC025754.1, RAD1, BRIX1, SKP2, LMBRD2, NIPBL-DT, CPLANE1,
RNU7-75P, GDNF, AC008869.1, ENSG00000251518, ENSG00000248461, EGFLAM, EGFLAM-AS2, LOC124901186, LIFR-AS1, MIR3650, ENSG00000250629, FYB1, RNU1-150P, LOC105374736, ENSG00000289540, SNORD72, RNU7-161P, MROH2B, OXCT1, ENSG00000248668, FBXO4, AC093297.2, EMB, ENSG00000289056, AC022441.1,
AC008808.1, LINC02106, PELO-AS1, ITGA2-AS1, AC008966.2, NDUFS4, LINC02105, ENSG00000249069, HSPB3, ENSG00000287367, ENSG00000240535, AC034238.2, CCNO, CCNO-DT, ENSG00000250853, IL31RA, RPL17P22, AC008391.1, ENSG00000237705, AC008937.3, GPBP1, LNCBRM, ENSG00000276214, ZSWIM6, ENSG00000288936,
ENSG00000251682, LINC03152, LOC105378998, SHISAL2B, ENSG00000248288, TRIM23, TRAPPC13, SHLD3, ERBIN, LOC124900212, LOC105379003, TILRLS, ENSG00000253801, AC010280.1, ENSG00000249352, AC093523.1, SLC30A5, NDUFB9P1, LOC101928924, MAP1B, ENSG00000285804, ENSG00000251108, LINC02056, AC008972.1, ENSG00000272081,
ENSG00000249293, ENC1, NSA2, GFM2, ENSG00000249157, GCNT4, POLK, POC5, F2RL1, ENSG00000289924, SCAMP1, LHFPL2, ENSG00000250330, TENT2, THBS4-AS1, ZFYVE16, ENSG00000289317, FAM151B, FAM151B-DT, LINC01337, MSH3, DHFR, ENSG00000251450, ZCCHC9, CKMT2-AS1,
ACOT12, AC010623.1, ENSG00000248192, AC008885.2, AC027338.2, XRCC4, TMEM167A, RNU6-620P, RNU4-11P, RN7SKP34, MIR4280, MIR4280HG, RNU6-727P, TMEM161B, TMEM161B-DT, ENSG00000250437, LYSMD3, ADGRV1, RPS18P7, AC008799.2, ENSG00000251361, GPR150, RHOBTB3, ENSG00000251348, AC099509.2,
AC020900.1, LNPEP, ENSG00000251513, RIOK2, LOC105379100, ST8SIA4, ENSG00000289912, LINC00492, LOC105379104, MACIR, PDZPH1P, LINC02115, AC091987.1, RN7SKP122, ENSG00000271849, MAN2A1, NREP-AS1, RN7SKP89, ENSG00000246316, PGGT1B, AC008494.3, FEM1C, TMED7, TMED7-TICAM2, ARL14EPL,
COMMD10, ENSG00000271918, ENSG00000248979, FABP5P6, RNU6-718P, LOC102467226, ZNF474-AS1, LINC02201, RN7SL689P, ENSG00000288766, AC025465.2, AC116362.2, ENSG00000241888, LINC02039, ALDH7A1, PHAX, ENSG00000248799, RAPGEF6, CSF2, ENSG00000227616, P4HA2-AS1, IL4, KIF3A, RNA5SP192, GDF9,
UQCRQ, SKP1, RPS13P6, UBE2B, RNU6-757P, C5orf24, PITX1-AS1, IL9, AC002428.1, TGFBI, SMAD5-AS1, TRPC7-AS2, CTB-1I21.1, AC106791.2, KDM3B, LOC124901196, MATR3, AC135457.1, SLC23A1, SPATA24, DNAJC18, ECSCR, ENSG00000279686, H3P25, IGIP,
EIF4EBP3, VTRNA1-3, PCDHA4, PCDHAC1, PCDHB4, PCDHB10, PCDHB12, PCDHB13, PCDHGB4, PCDHGA9, PCDHGC4, DIAPH1-AS1, PCDH1, ENSG00000236714, ENSG00000230789, ENSG00000231579, NR3C1, ENSG00000279130, ENSG00000249881, RN7SL87P, AC008652.1, TCERG1, JAKMIP2, SCGB3A2, AC011352.1,
AC011352.3, ENSG00000250346, SPINK13, FBXO38, ENSG00000247199, ADRB2, PCYOX1L, ENSG00000253618, ENSG00000253865, ENSG00000275871, ENSG00000230551, CSNK1A1, AC022100.1, PPARGC1B, SLC26A2, ENSG00000241907, TCOF1, CD74, NDST1, SYNPO-AS2, SMIM3, IRGM, ATP6V1G1P5, SLC36A1, CLMAT3,
SPARC, GLULP1, RPL36AP20, LARP1, FAXDC2, AC010476.2, LSM11, RNU6-260P, RNU2-48P, MARK2P11, AC134043.2, ENSG00000247699, ENSG00000270612, SLU7, MIR3142HG, LINC02159, AC008708.1, AC008705.2, LOC124901131, ENSG00000253348, LOC124900201, LOC101928093, DUSP1, ENSG00000289170, ENSG00000270243,
AC110011.1, RPL26L1, RPL26L1-AS1, ATP6V0E1, SNORA74B, CREBRF, LINC02995, BOD1, AC139491.8, HK3, UIMC1, ENSG00000248996, ENSG00000249849, NHP2, ENSG00000289726, CLK4, ZNF354B, RUFY1, HMGB3P22, CBY3, SQSTM1, MRNIP, MRNIP-DT, ENSG00000253480, LOC102725231,
SNORD96A, AL033381.2, ENSG00000289842, FOXQ1, ENSG00000280916, LINC01600, LINC02521, MIR4645, ENSG00000230438, PSMG4, LOC100507336, ENSG00000270504, TGILR, RPS25P7, DDERMMAL, AL162718.1, CDYL, RPP40, LYRM4-AS1, FARS2, LYRM4, NRN1, AL031123.5, ENSG00000219986, ENSG00000203498,
EEF1E1, ENSG00000265818, ENSG00000181355, TFAP2A, GCNT2, GCNT2P1, ERVFRD-1, AL022098.1, RNU1-64P, RN7SKP293, GFOD1, ENSG00000237786, RNU6-793P, ENSG00000289958, ENSG00000232947, ENSG00000216364, KDM1B, DEK, RNU6-263P, RNF144B, ENSG00000283408, ENSG00000225832, ENSG00000280443, ENSG00000220748, DCDC2,
AL031775.1, AL031775.2, AL160400.1, AL133268.3, SLC17A4, SLC17A1, H4C2, H3C2, ENSG00000234816, H2BC3, H3C3, HFE, H2BC5, ENSG00000289117, ENSG00000291338, ENSG00000216331, H2AC7, H2BC7, ENSG00000282988, H2AC9P, H3C8, BTN3A2, BTN2A3P, BTN3A3, ENSG00000290055,
HCG11, H2AC11, MIR3143, ZNF204P, LINC01012, H2BC13, H2AC13, H3C10, ENSG00000217539, LOC124901506, ZNF165, AL358933.1, ZSCAN16-AS1, ENSG00000273712, LINC01623, HCG15, ENSG00000251608, MOG, ENSG00000278104, ENSG00000270604, ENSG00000224372, ENSG00000226577, NRM, HCG20, DDR1,
TCF19, CCHCR1, ENSG00000225851, LINC01149, NFKBIL1, TNF, PRRC2A, ENSG00000289375, APOM, BAG6, ENSG00000235663, LSM2, C2-AS1, SKIC2, NELFE, ATF6B, PRRT1, PPT2, PPT2-EGFL8, LOC100507547, ENSG00000285085, BTNL2, ENSG00000231461, ZBTB22, KIFC1,
CUTA, SYNGAP1, ZBTB9, ENSG00000274259, ITPR3, UQCC2, HMGA1, MIR6835, SMIM29-AS1, ILRUN, RNY3P15, TCP11, PPARD, MIR5690, CLPS, LHFPL5, SRPK1, BNIP5, CPNE5, PPIL1, PIM1, TBC1D22B, TMEM217, TMEM217B, RNF8,
CCDC167, ZFAND3, BTBD9-AS1, DNAH8, ENSG00000236355, ENSG00000231150, DAAM2-AS1, MOCS1, TUBBP9, ENSG00000237947, TSPO2, MDFI, ENSG00000230913, PGC, TOMM6, AL365205.3, C6orf132, CIMIP3, GUCA1ANB-GUCA1A, GUCA1A, ATP6V0CP3, BICRAL, GNMT, MRPL2, KLC4,
ENSG00000288564, CUL9, ENSG00000219222, RNU6-1113P, GTPBP2, AL136131.2, LOC105375070, SCIRT, AL109615.4, CDC5L, ENSG00000279076, ENSG00000276156, RBM22P4, SUPT3H, CYP39A1, SLC25A27, PLA2G7, ENSG00000236164, ADGRF1, ENSG00000164393, RNU1-105P, ENSG00000216835, C6orf141, RHAG, ENSG00000232702,
ENSG00000225613, IL17F, MCM3, PAQR8, TRAM2, TRAM2-AS1, ENSG00000216775, GSTA3, LOC128092246, RN7SKP256, NANOGP3, KILH, LINC01564, LRRC1-DT, CLNS1AP1, LGSN, ENSG00000218048, RPL7AP34, PHF3, AL357375.1, ENSG00000243828, LOC124900229, ADGRB3, COL9A1, FAM135A,
SMAP1, ENSG00000262803, AL096709.1, OGFRL1, AL136164.1, MIR30A, LINC00472, AL035467.2, KHDC1-AS1, ENSG00000243501, RPS6P8, SLC17A5, LOC101928516, ENSG00000237174, LOC124901509, RNU6-1338P, MEI4, ENSG00000230309, AL450327.1, LOC100419073, AL132875.3, AL359693.1, AL078599.2, TENT5A, LAP3P1,
ENSG00000227215, DOP1A, PGM3, RWDD2A, ENSG00000219604, TBX18-AS1, ENSG00000280232, SYNCRIP, UBE2J1, ANKRD6, LYRM2, ENSG00000218300, RN7SL415P, EPHA7, ENSG00000287683, RNU4-70P, RPS7P8, MIR2113HG, USP45, CCNC, ENSG00000228082, ENSG00000217120, ENSG00000214428, RPL7AP35, ENSG00000286084,
ENSG00000284999, U4, ATG5, ENSG00000289020, RPS24P12, ENSG00000280135, SCML4, RNA5SP212, ENSG00000233511, ARMC2, CEP57L1, WASF1, CDC40, LOC100420531, RPF2, SLC60A2, SLC60A2-DT, TRAF3IP2, ENSG00000237234, Z99289.3, KRT18P65, LOC101927664, FCF1P10, LOC105377953, LOC124901497,
LINC02518, ENSG00000288916, LOC107986639, ENSG00000219619, FRK, RSPH4A, RNU6-253P, ENSG00000282218, GOPC, NUS1, ENSG00000289372, MCM9, AL137009.1, FAM184A, AL096854.1, TBC1D32, LOC124901391, AL512283.1, HDDC2, RNA5SP216, TRMT11, VIM2P, ENSG00000219284, ENSG00000281248, AL034349.1,
ENSG00000219666, ENSG00000219302, TMEM244, AL583803.1, SMLR1, AKAP7, ARG1, RPL21P67, ENSG00000200895, ENSG00000219532, LOC100421775, STX7, RBM11P1, SLC2A12, RN7SL408P, ENSG00000220378, ENSG00000290029, AHI1, AHI1-DT, LINC02524, BCLAF1, LOC124901408, LOC124901409, MAP3K5-AS1, MAP3K5,
LOC124900226, ENSG00000213108, ENSG00000237499, AL591468.2, ENSG00000229922, HEBP2, ENSG00000274594, LOC124900217, MIR4465, ENSG00000234147, ENSG00000236822, ADGRG6, LOC153910, PEX3, ADAT2, ENSG00000278206, ENSG00000257065, ENSG00000270890, ENSG00000280148, ZC2HC1B, HYMAI, ENSG00000289850, ENSG00000280184, SHPRH, RNA5SP222,
ENSG00000216811, ENSG00000289851, AL138916.2, STXBP5, AL445123.2, ZC3H12D, PPIL4, RNU7-3P, LRP11-AS1, CCT7P1, RAET1E, ENSG00000285991, RAET1K, ENSG00000201628, SSR1P1, PLEKHG1, ENSG00000218996, AL138733.2, ENSG00000223039, ZBTB2, ESR1, SYNE1, RNA5SP223, AL080276.2, IPCEF1,
AL357075.3, CNKSR3, LOC101928868, ENSG00000288520, TFB1M, AL031773.1, SNORD28B, ARID1B, ENSG00000288910, ENSG00000213078, AL391863.2, SNX9-AS1, SERAC1, GTF2H5, SRP72P2, SNORA29, ENSG00000213073, ENSG00000276960, ENSG00000286805, AL590286.2, AL031121.3, AL136225.1, Z97205.1, CCR6, LOC124901462,
AL356123.1, LINC01558, ENSG00000235994, AL136099.1, THBS2, BX322234.2, C6orf120, ERMARD, DYNLT2, LINC00242, AL078605.1, TBP, ENSG00000287883, ENSG00000249852, PDGFA-DT, AC073957.1, GPR146, UNCX, MAD1L1, NUDT1, MRM2, ENSG00000286192, ENSG00000288792, CARD11, AP5Z1,
TNRC18, ENSG00000290091, LINC02983, ENSG00000273084, ACTB, AIMP2, PMS2, ENSG00000239696, RPA3, CCNB2P1, LOC105375148, AC004160.1, AC011891.2, DGKB, CRPPA, LOC317727, BZW2, LINC02889, FERD3L, MACC1-OT1, ITGB8-AS1, ENSG00000290069, RAPGEF5, STEAP1B-AS1, KLHL7,
ENSG00000230658, STK31, RNU6-1103P, GSDME, AC003093.1, ENSG00000234999, AC005100.1, AC005100.2, LINC03007, ENSG00000290025, MIR196B, HOXA11-AS, ENSG00000276496, ENSG00000277966, ENSG00000278592, AC004080.2, JAZF1, ENSG00000234336, AC005013.1, CHN2, SCRN1, FKBP14, MIR550A1, MIR550B1, LINC01176,
AC005154.3, ENSG00000281039, NEUROD6, ITPRID1, SLC25A5P5, RNU6-388P, RNU6-438P, ENSG00000289089, AC007652.1, SEPTIN7P3, LOC105375233, EEPD1, MATCAP2, AOAH, AC007349.1, RPS10P14, ENSG00000231916, ENSG00000106540, AC004837.3, SUGCT-AS1, ENSG00000289403, LUARIS, ENSG00000228903, POLM, RNA5SP230,
RPL32P18, NPC1L1, OGDH, MIR4657, ENSG00000289251, AC073968.2, LOC730338, ENSG00000242948, ENSG00000242552, LINC03211, PKD1L1-AS1, ENSG00000225507, UPP1, DDX43P2, RNU6-1091P, COBL, ENSG00000288798, VOPP1, ENSG00000223475, ENSG00000234844, MRPS17, CCT6A, PSPH, ENSG00000287699, ZNF736,
ENSG00000276650, ZNF680, ENSG00000224669, AC073349.4, CCT6P1, LINC03006, CCT6A2P, GUSB, LOC100996437, ENSG00000271064, RPL31P38, ENSG00000291153, PMS2P4, STAG3L4, AUTS2, ENSG00000235581, MIR4650-2, POM121, AC211476.2, BCL7B, BUD23, DNAJC30, AC099398.1, LIMK1, EIF4H,
CLIP2, ENSG00000287815, GTF2I-AS1, GTF2IRD2, POM121C, CCL26, RHBDD2, MIR4651, ENSG00000235090, ZP3, PHTF2, ENSG00000280958, ENSG00000251276, RNU6-337P, RNA5SP234, RN7SL869P, RN7SL35P, LOC101927269, ENSG00000289996, EIF4EP4, ENSG00000228711, AC079799.1, LINC03017, SEMA3D, DMTF1,
TMEM243, CROT, RUNDC3B, ABCB1, DBF4, SLC25A40, SRI, CFAP69, ENSG00000289836, CLDN12, ENSG00000273299, AC000058.1, CYP51A1-AS1, ENSG00000278819, RNU6-10P, SAMD9L, ENSG00000236861, COL1A2, PPP1R9A, ENSG00000231170, MIR591, RNU6-532P, ASNS, OR7E38P, LMTK2,
TMEM130, PDAP1, BUD31, ZKSCAN5, CYP3A51P, CYP3A7, CYP3A7-CYP3A51P, CYP3A4, ZKSCAN1, TAF6, RPL7P60, MIR4658, MIR6840, ZCWPW1, AC092849.3, AGFG2, LRCH4, TFR2, EPO, ACHE, ENSG00000239486, ENSG00000279482, ENSG00000289613, PSMC2, ENSG00000225329,
KMT2E, ENSG00000239569, ENSG00000242154, DCAF13P1, RNU6-392P, RNA5SP236, ENSG00000225935, SLC26A4, LOC124901861, LOC100421901, ENSG00000243621, IMMP2L, RNA5SP237, ENSG00000223646, ENSG00000270997, PPP1R3A, MDFIC, ENSG00000226962, TFEC, AC006159.1, MET, MTND4P6, WNT2, AC002465.2, CFTR,
ENSG00000234001, TSPAN12, FAM3C, ENSG00000227371, RNU7-154P, LMOD2, RNU6-11P, HYAL4, SSU72L6, LOC101928254, GRM8-AS1, AC000123.1, ENSG00000279265, ZNF800, ENSG00000240579, SND1-IT1, LRRC4, ENSG00000289434, IMPDH1, RN7SL81P, FLNC, TNPO3, TPI1P2, ENSG00000241573, AHCYL2,
UBE2H, CPA2, COPG2, AC234644.2, LINC-PINT, AC009365.4, MIR6133, LRGUK, ENSG00000273297, AKR1B10, BPGM, AC009276.1, AC083862.2, AC009542.1, ENSG00000227073, CNOT4, STMP1, RNU6-223P, ENSG00000289600, LOC105375523, MIR490, LOC124900235, RN7SKP223, SVOPL, ATP6V0A4,
RNU6-1272P, FMC1, FMC1-LUC7L2, NDUFB2, NDUFB2-AS1, RNU6-85P, BRAF, RNU4-74P, AC245088.2, TRBV7-3, TRBV11-1, TRBV11-2, TRBV12-2, TRBV11-3, TRBV12-4, TRBV25-1, PRSS1, AC245427.2, KEL, ENSG00000239293, TMEM139, RN7SL481P, CLCN1, OR2A5, ENSG00000290815,
ENSG00000290816, ENSG00000270200, AC005229.4, RNU7-20P, RNY4, RNY3, LOC101928733, SSPOP, AC004877.1, ATP6V0E2, ATP6V0E2-AS1, AC092666.1, LOC728743, LINC00996, TRPC6P3, ATG9B, CHPF2, GALNTL5, AC074257.1, GALNT11, SEPTIN7P6, ENSG00000283339, ENSG00000217825, ENSG00000278998, ENSG00000289248,
RNF32, RNF32-DT, MNX1, ENSG00000243479, AC136777.1, AF067845.5, ENSG00000253262, ENSG00000275461, ENSG00000249898, MIR4659B, GS1-24F4.2, XKR5, LINC02950, LOC105379224, ENSG00000289622, ENSG00000284717, ENSG00000254367, RNU6-682P, ENSG00000270966, RNU7-55P, ENSG00000253887, AC079200.1, AF131216.5, ENSG00000269954, AC107918.6,
DEFB134, ENSG00000254507, ENSG00000254817, TRMT9B, C8orf48, LOC102725080, RNU7-153P, AC011586.1, ENSG00000279271, ENSG00000280453, AP006248.4, FGL1, ASAH1, PSD3, ENSG00000270255, LOC100128993, AC068880.3, ENSG00000279858, DMTN, BMP1, POLR3D, MIR320A, AC087854.1, AC037459.4, AC037459.3,
PDLIM2, ENSG00000248235, CCAR2, AC037441.2, RHOBTB2, LOC254896, ENSG00000284956, RPL23AP55, ENSG00000253483, ENSG00000289461, RNU4-71P, STC1, LOC124901864, MIR6876, GNRH1, PPP2R2A, MIR3622B, ENSG00000279302, MIR3622A, NUGGC, AC021678.2, ZNF395, MIR4288, LOC101929470, AC131254.2,
SARAF, NRG1-IT1, MTND2P32, AC067838.1, POFUT3, DUSP26, AF279873.3, KCNU1, AC124067.4, AC137579.2, ENSG00000280064, EIF4EBP1, AC087362.1, ENSG00000239218, AC069120.1, ADAM9, ADAM3A, RPL7AP80, AC087518.1, ENSG00000253665, TCIM, ENSG00000289853, ENSG00000253396, GPAT4, LOC124900271,
IKBKB, IKBKB-DT, POLB, ENSG00000254131, SLC20A2, AC090739.1, RNF170, HOOK3, MIR4469, HGSNAT, ENSG00000253606, LOC105375814, ENSG00000215177, ENSG00000290028, ENSG00000224594, ENSG00000253688, ENSG00000253810, AC064807.4, AC064807.2, RGS20, ENSG00000253667, TCEA1, AC100821.2, LOC105375840, SBF1P1,
SNORD54, LINC03133, RNU4-50P, ENSG00000253413, ENSG00000253711, YTHDF3, ENSG00000270673, LINC01289, LOC105375878, RPL31P41, AC100814.1, ARMC1, TRIM55, RRS1, RRS1-DT, ENSG00000285655, ADHFE1, ENSG00000285791, AC009879.4, MYBL1, VCPIP1, C8orf44-SGK3, C8orf44, COPS5, ARFGEF1,
ARFGEF1-DT, NDUFS5P6, RPS15AP25, C8orf34, LINC01592, AC021785.1, ENSG00000247570, ENSG00000253721, LACTB2-AS1, RPL7, RDH10, DSTNP3, LY96, RNU6-1300P, AC087627.1, HNF4G, LOC102724858, LINC01111, ENSG00000254305, ZFHX4, PKIA-AS1, ENSG00000254352, LOC124901966, TPD52, ENSG00000276418,
RPS5P5, ZBTB10, AC079209.2, SNX16, LOC101927141, CA13, ENSG00000258256, LOC105375623, WWP1, NTAN1P2, RNA5SP272, AC090578.3, PARAIL, LOC105375635, OTUD6B, OTUD6B-AS1, IRF5P1, LINC02906, AC016885.2, CIBAR1, AC084346.1, MIR378D2HG, MIR378D2, ENSG00000275386, RAD54B,
ENSG00000261437, DPY19L4, UQCRB, UQCRB-AS1, RNU6-1172P, AP002982.2, MATN2, ENSG00000278914, AP003467.1, ENSG00000229625, VPS13B, VPS13B-DT, ENSG00000237704, MIR4471, ANKRD46, MIR7705, RPS20P23, YWHAZ, ENSG00000253395, ZNNT1, AP001330.5, RN7SL563P, ENSG00000253923, RNU6-1011P, ENSG00000266289,
MIR548A3, ENSG00000289094, AC022634.2, LOC101927413, NUDCD1, ENSG00000241385, LINC01608, AC022360.2, CSMD3, UTP23, RAD21, RAD21-AS1, MIR3610, MAL2, MIR548AZ, AC021733.4, ENPP2, DSCC1, ENSG00000250290, SNTB1, AC068413.1, LINC02855, AC108136.1, AC016405.2, TBC1D31,
AC068228.3, ENSG00000253258, SACK1A-AS1, C8orf76, ZHX1-C8orf76, RNU6-875P, ATAD2, KLHL38, TMEM65, RNF139-DT, NDUFB9, TATDN1, LOC105375750, ENSG00000271509, CCAT2, ENSG00000278324, LINC02912, RNU4-25P, ENSG00000278275, ENSG00000254275, ENSG00000229140, ENSG00000200304, DNAAF11, AF230666.2, ENSG00000271240,
ZFAT-AS1, ENSG00000276140, ENSG00000277732, MIR30B, AC103764.1, RNU6-144P, AC046195.2, ENSG00000279786, LINC01300, AC103758.1, TSNARE1, LNCOC1, TOP1MT, NAPRT, ENSG00000279605, PUF60, ENSG00000287222, PLEC, ENSG00000204791, DGAT1, ADCK5, VPS28, KIFC2, TMEM276-ZFTRAF1, TMEM276,
ZNF16, LOC124902108, SMARCA2, KCNV2, PUM3, ENSG00000215297, AL354977.2, AL137071.1, GLIS3-AS1, SLC1A1, PLPP6, RCL1, AL135786.2, PDCD1LG2, AL136980.1, RANBP6, IL33, RPL23AP57, AL354707.1, AL161443.1, DMAC1, ENSG00000230365, ENSG00000288876, ENSG00000289969, ENSG00000237137,
CER1, AL450003.1, ENSG00000233551, CNTLN, HAUS6, RPS6P10, AL158077.2, FOCAD, SNORA30B, HACD4, IFNA20P, IFNE, LOC124900282, MTAP, ENSG00000264545, TUBB8P1, CDKN2A, CDKN2B, ENSG00000274055, ENSG00000284418, AL161628.1, LINC01241, PLAA, RPL36AP34, TZMP1,
SUGT1P1, PRSS3, KIF24, DCTN3, SIGMAR1, CCL27, LOC730098, AL162231.2, ENSG00000261215, DNAJB5, DNAJB5-DT, ENSG00000286782, SPATA31G1, RN7SL338P, ATOSB, ENSG00000279083, RUSC2, CD72, GBA2, RGP1, MSMP, HINT2, SPAAR, RNU4-53P, ENSG00000213839,
ALDH1B1, ARMC8P1, ENSG00000286916, ENSG00000287800, PABIR1, RNU2-5P, TRPM3, ABHD17B, ENSG00000224820, GDA, LINC01474, ANXA1, AL451127.2, ENSG00000270954, OSTF1, PCA3, ENSG00000277320, RN7SKP59, MTND2P8, TLE4, RNU6-1035P, ENSG00000290551, RN7SKP242, ENSG00000273806, UBQLN1,
QNG1, ENSG00000270166, NTRK2, AL353743.2, ENSG00000289214, GOLM1, TUT7, LINC02834, LINC02872, CTSL, FBP2P1, AL772337.2, ENSG00000229288, LOC124902204, LINC02843, MIR4289, AL390791.1, MIR3153, SECISBP2, ENSG00000285907, AL162585.1, ENSG00000229694, AL158071.4, AL158071.5, ENSG00000290644,
ENSG00000236115, OMD, ASPN, ECM2, BICD2, SUSD3, AL390760.1, AL583839.1, PHF2, AL360020.1, MIRLET7F1, MIRLET7A1, MIRLET7D, PCAT7, AL807757.2, ERCC6L2-AS1, ERCC6L2, ENSG00000237212, SLC35D2-HSD17B3, AL133477.3, CDC14B, GAS2L1P2, TMOD1, PTCSC2, TRMO,
HEMGN, TRIM14, CORO2A, TBC1D2, SEPTIN7P7, TGFBR1, LOC124902232, ENSG00000234709, RN7SL75P, DPPA3P10, ZNF189, TMEM246-AS1, OR13D3P, ENSG00000286536, ENSG00000232486, ENSG00000223615, ENSG00000226825, ENSG00000236005, RNU6-996P, ENSG00000233727, TXNDC8, RNU6-1039P, SVEP1, RNA5SP294, PTGR1,
SHOC1, RNU6-1013P, ENSG00000259953, RNA5SP295, RN7SL430P, ENSG00000250068, ZNF883, ENSG00000291094, BSPRY, ALAD, PDCD2P1, ENSG00000274755, ENSG00000226604, ASTN2, TRIM32, TLR4, ENSG00000285082, GSN, AL513122.2, DAB2IP, RBM18, MRRF, OR1J4, OR1L8, OR1L1,
SNORD90, RC3H2, ZBTB6, RNY1P15, GPR21, NR6A1, RPL35, ARPC5L, ENSG00000232630, RABEPK, RALGPS1, GARNL3, STXBP1, AL162426.1, MIR3911, SLC25A25, NAIF1, BBLN, GOLGA2, SWI5, SET, LRRC8A, CRAT, PTPA, IER5L,
LINC01503, LOC105376292, NTMT1, PRRX2-AS1, PTGES, TOR1B, AL158207.2, FIBCD1, NUP214, ENSG00000285287, UCK1, NTNG2, GTF3C4, DDX31, ENSG00000234907, RNU7-21P, GFI1B, SURF6, RNU6ATAC, OLFM1, PAEP, KCNT1, CAMSAP1, ENSG00000238058, NACC2,
NOTCH1, EGFL7, SNHG7, SNORA17A, SNORA17B, ENSG00000281808, ENSG00000272679, TRAF2, MIR4479, FBXW5, C8G, CLIC3, FUT7, SAPCD2, DPP7, RNF224, BX255925.4, MIR602, MT-TF, MT-RNR1, MT-ND6, MT-CYB, MT-TE, CD99, XG,
RN7SL578P, ARSF, RNU6-114P, MIR4770, VCX3A, MIR651, FAM9B, TMSB4X, ENSG00000289959, LINC02154, LINC01203, ENSG00000199622, TCEANC, TRAPPC2, PIGA, ENSG00000285602, CA5BP1, CA5B, CTPS2, TXLNG, RBBP7, LOC101928389, ENSG00000225066, SCML2, CDKL5,
ENSG00000236187, PPEF1, PPEF1-AS1, EIF1AX, AL928596.1, PHEX, ACOT9, SAT1, SAT1-DT, LOC127933115, CXorf58, APOO, ZFX, PCYT1B, EEF1B2P3, MIR6134, LOC100420325, XK, SYTL5, OTC, MID1IP1, AF241728.2, ENSG00000288856, LINC03099, ATP6AP2,
DDX3X, MFFP3, ENSG00000224701, CHST7, JADE3, SYN1, ZNF630, AC244636.3, ENSG00000220125, GATA1, PQBP1, TIMM17B, PRAF2, ENSG00000289245, ENSG00000279422, MIR532, MIR188, CCNB3, FAM156A, TSPYL2, MIR6895, KDM5C, IQSEC2, SMC1A, RIBC1,
ENSG00000235416, MAGEH1, MIR4536-2, MIR4536-1, PSMA5P1, ENSG00000227486, KLF8, FAAH2, MTND2P25, MTND1P31, MTMR8, ZC3H12B, ZC4H2, LAS1L, ENSG00000226820, ENSG00000228328, OPHN1, RNU6-245P, SNX12, FOXO4, ITGB1BP2, OGT, FTX, ENSG00000277922, RLIM,
ABCB7, ENSG00000215105, MIR384, ATRX, P2RY10, RNU6-493P, APOOL, DIAPH2, SRPX2, XKRX, ARL13A, ENSG00000231643, HNRNPH2, ENSG00000223546, ENSG00000224632, TCEAL9, LL0XNC01-250H12.3, TCEAL3, CNEP1R1P1, MORF4L2, ENSG00000231154, FAM199X, PRPS1, VSIG1, NXT2,
ACSL4, ENSG00000289365, ENSG00000289870, SNORD96B, FCF1P4, LHFPL1, ENSG00000270413, RNU6-648P, PHF5AP4, ENSG00000250995, ZCCHC12, LONRF3, RN7SL118P, RNY3P16, RHOXF1-AS1, ZBTB33, LAMP2, CUL4B, MCTS1, CHCHD2P1, XIAP, ENSG00000237025, STAG2, ENSG00000234592, UTP14A,
ENSG00000235189, ELF4, AIFM1, AL139234.1, ENSG00000290740, ENSG00000227183, ENSG00000228089, RAP2C-AS1, NT5DC1P2, HPRT1, ENSG00000235813, PABIR2, RTL8C, MAP7D3, ADGRG4, GPR101, MIR505, ATP11C, RN7SKP81, MTND2P39, ENSG00000226388, AFF2, AC002368.1, ENSG00000176289, AC244197.2,
MTM1, CD99L2, RNA5SP525, PASD1, IDH3G, SSR4, FAM50A, G6PD, MTCP1, SPRY3, ZFY, AC006157.1, RBMY2JP, ENSG00000239893, ENSG00000290435, ENSG00000114374, ENSG00000228411, DPPA2P1
